Organism: Homo sapiens
Source: Harmonizome dataset GO Biological Process Annotations 2025
Set type: biological process
Association: gene-biological process associations from curated gene annotations
Measurement: association by literature curation

Genes (23):
- ARHGEF2 (Rho/Rac guanine nucleotide exchange factor 2)
- ATXN7 (ataxin 7)
- BMERB1 (bMERB domain containing 1)
- CAMSAP2 (calmodulin regulated spectrin associated protein family member 2)
- CIB1 (calcium and integrin binding 1)
- CKAP2 (cytoskeleton associated protein 2)
- CLASP1 (cytoplasmic linker associated protein 1)
- CLASP2 (cytoplasmic linker associated protein 2)
- FGF13 (fibroblast growth factor 13)
- GAS2L1 (growth arrest specific 2 like 1)
- GAS2L2 (growth arrest specific 2 like 2)
- HDGFL3 (HDGF like 3)
- KATNB1 (katanin regulatory subunit B1)
- MID1IP1 (MID1 interacting protein 1)
- NAV3 (neuron navigator 3)
- PROC (protein C, inactivator of coagulation factors Va and VIIIa)
- SLC25A23 (solute carrier family 25 member 23)
- SPEF1 (sperm flagellar and cilia associated 1)
- STMN2 (stathmin 2)
- TAOK1 (TAO kinase 1)
- TPX2 (TPX2 microtubule nucleation factor)
- TRIM54 (tripartite motif containing 54)
- TTBK2 (tau tubulin kinase 2)

Gene list: negative regulation of microtubule depolymerization
Any process that stops, prevents, or reduces the frequency, rate or extent of microtubule depolymerization; prevention of depolymerization of a microtubule can result from binding by 'capping' at the plus end (e.g. by interaction with another cellular protein of structure) or by exposing microtubules to a stabilizing drug such as taxol. (Gene Ontology, GO_0007026)
Link: http://amigo.geneontology.org/amigo/term/GO:0007026
